Organism: Homo sapiens
Source: Probes & Drugs

Targets (8):
- HSD17B10 (hydroxysteroid 17-beta dehydrogenase 10): biochemical pActivity 4.5
- TP53 (tumor protein p53): biochemical pActivity 4.8
- RAB9A (RAB9A, member RAS oncogene family): biochemical pActivity 5.75
- NPSR1 (neuropeptide S receptor 1): biochemical pActivity 5.6
- AMPC: biochemical pActivity 5.35
- RORC (RAR related orphan receptor C): biochemical pActivity 4.97
- NPC1 (NPC intracellular cholesterol transporter 1): biochemical pActivity 5.25
- SMN1 (survival of motor neuron 1, telomeric): biochemical pActivity 5.6

Compound: PD232876
